Organism: Rattus norvegicus
Source: miEAA, GO Annotations indirect mature

microRNAs (6):
rno-miR-30c-5p, rno-miR-30a-5p, rno-miR-143-3p, rno-miR-34a-5p, rno-miR-181a-5p, rno-miR-30b-5p

microRNA set: positive regulation of transcription from RNA polymerase II promoter in response to stress (GO:0036003)
